# MAPKAP1

Organism: Homo sapiens
Source: Harmonizome dataset NURSA Protein-Protein Interactions
Set type: interacting protein
Association: protein-protein associations by co-occurrence of proteins in complexes recovered using IP-MS
Measurement: protein complex by immuno-precipitation followed by mass spectrometry

mitogen-activated protein kinase associated protein 1. This gene encodes a protein that is highly similar to the yeast SIN1 protein, a stress-activated protein kinase. Alternatively spliced transcript variants encoding distinct isoforms have been described. Alternate polyadenylation sites as well as alternate 3' UTRs have been identified for transcripts of this gene. [provided by RefSeq, Jul 2008] (NCBI Entrez Gene Database, 79109)

Genes (1):
- RICTOR (RPTOR independent companion of MTOR complex 2)

Link: http://www.ncbi.nlm.nih.gov/gene/79109
